Organism: Homo sapiens
Source: DisGeNET, all sources
Class: Sign or Symptom

Score below 0.1, mostly text-mined (21):
- BDNF (brain derived neurotrophic factor)
- NR3C1 (nuclear receptor subfamily 3 group C member 1)
- GHS (Goldenhar syndrome)
- C3AR1 (complement C3a receptor 1)
- CHRNB4 (cholinergic receptor nicotinic beta 4 subunit)
- GRIA1 (glutamate ionotropic receptor AMPA type subunit 1)
- HTR1A (5-hydroxytryptamine receptor 1A)
- HTR7 (5-hydroxytryptamine receptor 7)
- IL6 (interleukin 6)
- PAM (peptidylglycine alpha-amidating monooxygenase)
- PSD (pleckstrin and Sec7 domain containing)
- S100B (S100 calcium binding protein B)
- APLN (apelin)
- HOMER1 (homer scaffold protein 1)
- FLOT1 (flotillin 1)
- SIRT1 (sirtuin 1)
- LRIT1 (leucine rich repeat, Ig-like and transmembrane domains 1)
- USP46 (ubiquitin specific peptidase 46)
- PINK1 (PTEN induced kinase 1)
- SHCBP1 (SHC binding and spindle associated 1)
- ASPNAT (aspartate N-acetyltransferase)

Disease: Feeling despair
UMLS: C0233488
